mitochondrial depolarization
Rattus norvegicus, Gene Ontology annotations

The process in which the potential difference across the mitochondrial membrane is reduced from its steady state level.

Identifier: GO:0051882
Synonyms: mitochondria depolarization; mitochondrial depolarisation; mitochondrial membrane depolarization; mitochondrion depolarization
Parent terms: is a regulation of mitochondrial membrane potential; is a membrane depolarization
Aspect: biological process
Evidence codes: IDA direct assay; ISO sequence orthology

Genes annotated directly (3):
- Cck (cholecystokinin): involved in, IDA PMID:11964411
- Cdkn2a (cyclin-dependent kinase inhibitor 2A): involved in, ISO
- Atp5if1 (ATP synthase inhibitory factor subunit 1): involved in, ISO

Genes annotated directly: acts upstream of or within, ISO (5):
Casp1, Col6a1, Kcnq2, Kcnq3, Ppif
